Organism: Homo sapiens
Source: Orphanet rare diseases and associated genes

Associated genes (1):
- GBE1 (1,4-alpha-glucan branching enzyme 1): disease-causing germline mutation(s)

Disease: Glycogen storage disease due to glycogen branching enzyme deficiency, childhood neuromuscular form
Identifier: ORPHA:308698
Parent terms: is a Glycogen storage disease due to glycogen branching enzyme deficiency
